# arylesterase activity

Organism: Pseudomonas aeruginosa PAO1
Source: Gene Ontology annotations
Aspect: molecular function
Evidence codes: IDA direct assay

Catalysis of the reaction: a phenyl acetate + H2O = a phenol + acetate.

Genes annotated directly (1):
- tesA (esterase TesA): enables, IDA PMID:20931591

Identifier: GO:0004064
Parent terms: is a carboxylic ester hydrolase activity
